Organism: Homo sapiens
Source: KEA3, The Kinase Library library
Content: substrates predicted from peptide-array kinase motifs

Predicted substrates (790):
ABI3, ABLIM1, ABLIM3, ACTL8, ADGRG2, ADGRG7, AEBP2, AGAP2, AICDA, AKAP12, AKAP13, AKAP17A, ALKBH5, ALPK3, ALS2, AMIGO1, ANK3, ANKRD33B, ANKRD34A, ANKRD34B, ANO6, AQP2, ARCN1, ARFGAP1, ARHGAP11A,
ARHGAP17, ARHGAP21, ARHGAP23, ARHGAP28, ARHGAP29, ARHGAP30, ARHGAP39, ARHGAP9, ARHGEF10, ARHGEF11, ARHGEF17, ARHGEF18, ARHGEF2, ARHGEF26, ARHGEF5, ARHGEF7, ARID1A, ARID1B, ARID3A, ARID4A, ARID5B, ARK2N, ASH1L, ASPHD1, ASPM,
ATF7, ATF7-NPFF, ATG9A, ATL1, ATL2, ATOSB, ATP1A1, ATP2B1, ATP2B2, ATR, AURKA, AURKB, AURKC, BAD, BAG3, BAG6, BAHD1, BAIAP2L2, BAZ1B, BCL2L11, BCLAF1, BCLAF3, BEGAIN, BEST1, BICDL2,
BIVM, BLOC1S5, BMP2K, BOD1L1, BRAF, BRCA1, BRPF1, BRSK2, BRWD1, BRWD3, CAAP1, CABLES1, CACNA1C, CAD, CALD1, CAMSAP1, CAMSAP2, CAPN1, CAPN2, CARMIL2, CASKIN1, CASP6, CASP9, CBARP, CCDC120,
CCDC80, CCDC88A, CCDC88B, CCDC88C, CCNY, CCR7, CCT5, CD163L1, CDC25A, CDC25B, CDC42BPA, CDCA2, CDCA7, CDK11A, CDK11B, CDK12, CDK13, CDK16, CDK17, CDK18, CDR2L, CEP128, CEP170, CEP295, CFTR,
CGNL1, CHCHD6, CHD1, CHD2, CHERP, CHKB, CIT, CLASP1, CLDN23, CLEC16A, CLIC6, CLK3, CLN3, CMYA5, CNOT12, COPE, CORO7, CPSF1, CRACD, CREBZF, CRYBG3, CTNNB1, CTR9, CWC22, CXCR5,
CYP2E1, DAPK3, DDA1, DDX17, DDX23, DEF6, DENND1A, DENND2C, DENND4A, DENND4C, DENND5A, DENND5B, DENND6A, DEPDC5, DEPTOR, DGUOK, DIDO1, DKC1, DLC1, DLG5, DLGAP1, DMAP1, DMTN, DMXL1, DMXL2,
DOCK1, DOCK5, DOCK7, DOCK8, DSN1, DSP, DUOX1, DUS3L, DUSP11, DVL2, EFR3B, EHBP1L1, EI24, EIF3A, EIF4ENIF1, EIF4G1, ELFN2, EML3, EMSY, EPB41L2, EPS8L2, EPSTI1, ESR1, ESR2, ETV1,
ETV5, EVI5, EXPH5, EYA1, FAM110A, FAM135A, FAM171A2, FAM53C, FBXO22, FBXO41, FBXO42, FCHSD2, FHDC1, FHIP1B, FHOD1, FHOD3, FIGNL1, FKBP15, FMNL1, FNBP1L, FOSL2, FOXP1, FOXP2, FOXP4, FRMPD3,
FRY, FRYL, GAB3, GABRB3, GANAB, GAS2L1, GATA3, GCSAM, GJD2, GLI1, GLI2, GLI3, GMIP, GOLGA3, GON4L, GPR161, GPSM2, GRIA4, GRIP1, GRIP2, GRK7, GRN, GRWD1, GTF2I, GTF3C1,
GTSE1, HBP1, HECTD1, HERC1, HEXD, HIVEP1, HJURP, HNF4A, HNRNPU, HOXB4, HPS5, HSD17B11, HSP90AB1, HSPG2, HUWE1, IER2, IL1A, IL1RAP, IMMT, INAVA, INCENP, INF2, ING5, INTS1, IRF2BP2,
IRF2BPL, IRS1, IRS2, ITGA4, ITPR1, JPH1, JPT1, KALRN, KAT6A, KCNAB1, KCNAB2, KCNH2, KCNJ13, KCNJ16, KCNJ2, KCNK13, KCNK2, KCNK3, KCNK5, KCNK9, KCNN2, KCNN3, KCTD8, KDM3B, KIAA1217,
KIAA1671, KIF13B, KIF14, KIF1C, KIF23, KIF2A, KIF4A, KIF7, KIFAP3, KLC2, KLC3, KLC4, KLHDC7B, KLHL3, KMT2A, KMT2C, KNL1, KRTCAP3, KSR1, KSR2, LARP4B, LAS1L, LASP1, LAT, LATS2,
LEMD2, LIMCH1, LIMK1, LIMK2, LIN9, LIPE, LLGL2, LMO7, LMOD1, LPP, LRCH3, LRP4, LRRFIP2, LTBP2, LTF, LUC7L2, LURAP1, LUZP1, LYAR, MACF1, MAP1B, MAP2, MAP3K2, MAP3K7, MAP4K1,
MAP4K2, MAP4K4, MAP7D1, MAP7D3, MAPKAP1, MARK1, MARK4, MAST2, MAST3, MAST4, MATR3, MCM3, MCM5, MCTP2, MED14, MEPCE, MEX3D, MICAL1, MIDEAS, MIIP, MINK1, MISP, MISP3, MITF, MKI67,
MLPH, MLXIPL, MN1, MORC3, MPHOSPH8, MPIG6B, MTHFD1, MTMR10, MTMR14, MTUS1, MVD, MYBPC3, MYD88, MYH15, MYO10, MYO1C, MYO1E, MYO1F, MYO3A, MYO7B, MYO9B, MYOM1, N4BP1, NAB1, NCBP1,
NCOA5, NCOR1, NCOR2, NDUFA7, NEDD4, NEK4, NELFA, NELFE, NEO1, NES, NFATC2, NFATC4, NHS, NIN, NISCH, NKD1, NKD2, NOXA1, NRDC, NRIP1, NUDT9, NUMA1, NUP133, NXF1, OBSCN,
OCLN, OFD1, ORAI1, OSBPL3, OSBPL5, OXR1, P2RY8, PABIR1, PABIR2, PAK4, PARP10, PARP8, PBRM1, PCLO, PCNX1, PCNX3, PDE1C, PDE3A, PDE3B, PDE4A, PDE4B, PDE4C, PDE4D, PDE7B, PDLIM4,
PDLIM5, PDLIM7, PEX10, PFAS, PFKFB2, PFN1, PHC3, PHF3, PHF8, PHKA1, PHLDA3, PHLPP2, PI4KB, PIANP, PIGB, PIGX, PIMREG, PITPNM1, PITPNM2, PKD2, PKP1, PKP2, PKP3, PLCG2, PLCL1,
PLCL2, PLEC, PLEKHA5, PLEKHA6, PLEKHF2, PLEKHG2, PLEKHG3, PLEKHG5, PLIN5, PLK1, PLPP7, PLXDC2, PLXNB1, PML, POLR1E, POLR3C, POU2F1, POU2F3, POU3F2, POU5F1, PPFIBP1, PPHLN1, PPIP5K2, PPM1H, PPP1R11,
PPP1R12A, PPP1R12B, PPP1R12C, PPP1R13L, PPP1R16B, PPP1R26, PPP1R3A, PPP2R5D, PRDX2, PRKAB1, PRKAG2, PRKAR2A, PRKAR2B, PRKCA, PRKCQ, PRKD1, PRKD2, PRKD3, PRKDC, PRP4K, PRPF38B, PRR36, PSMC6, PTGER4, PTPDC1,
PTPN12, PTPN13, PTPN5, PTS, PUM1, PUM2, PXN, PYGB, PYGL, PYGM, PYGO2, QARS1, RAB11FIP1, RAB11FIP5, RABEP1, RABL3, RAF1, RALA, RALGAPA2, RAP1GAP, RAPGEF1, RAPGEF2, RAPGEF6, RARA, RARG,
RASAL2, RASAL3, RASGRF1, RASGRP2, RASSF1, RBBP8, RBM15B, RBM17, RBM5, RBM8A, RBMX, RBMX2, RBMXL1, RBSN, RCSD1, RECQL4, REM2, REPS1, RET, RETSAT, RGS12, RGS18, RHBDF1, RHBDF2, RIF1,
RIN1, RIPK1, RIPK3, RIPOR2, RNF157, RNF19A, RNF217, RNF25, RPL15, RPL34, RPRD2, RPS6, RPS6KA4, RPTOR, RRAD, RSBN1, RSF1, RSRC1, RTKN, RTKN2, RUBCN, RUNDC3A, S1PR1, SACK1B, SACK1E,
SACK1G, SACK1H, SAFB, SAFB2, SALL3, SAMSN1, SAPCD2, SART1, SASH1, SBSPON, SCAF1, SCAF11, SCAF4, SCAP, SCN7A, SEC23A, SECISBP2L, SENP2, SENP6, SEPTIN1, SETD1A, SETD2, SETD5, SETX, SGPP1,
SH2D4A, SH2D5, SH3BP2, SH3PXD2A, SHCBP1, SHKBP1, SHROOM2, SHROOM4, SIAH1, SIK2, SIK3, SLA2, SLC27A3, SLC43A2, SLC66A2, SLC6A15, SLC8B1, SLC9A3, SLF2, SLK, SMARCA4, SNIP1, SNRK, SNX1, SNX12,
SNX2, SNX3, SON, SORBS1, SOS1, SOWAHA, SP100, SPEG, SPEN, SPICE1, SPIN1, SPIRE1, SPTBN1, SQSTM1, SRBD1, SRC, SRCIN1, SRGAP3, SRMS, SRSF12, SRSF2, SSH3, STAR, STARD13, STARD8,
STIM1, STK10, STK11, STK11IP, STK24, SUCO, SUDS3, SUN2, SUPT6H, SVIL, SYMPK, SYN1, SYNE1, SYNE2, SYNM, SYTL4, TAF15, TAGAP, TANC2, TBC1D30, TBC1D5, TBX21, TENT2, TERF2IP, TESK2,
TEX2, TFE3, TFEB, TGFB1I1, TH, THEMIS2, THOC5, TIGD1, TJP3, TMEM100, TMEM131, TMEM163, TMEM177, TMEM217, TMEM237, TMEM40, TMEM94, TMPRSS13, TNFRSF11A, TNFRSF19, TNIK, TNNI3, TNPO1, TNS1, TNS3,
TP73, TPH1, TPH2, TPPP, TPR, TPSAB1, TPSB2, TRA2A, TRA2B, TRAK1, TRAM2, TRIM29, TRIM32, TRIM7, TRPS1, TSPYL2, TTC39B, TTC4, TTN, TUSC2, UBE2J1, UBR5, ULK1, USP34, USP54,
VANGL1, VASP, VEPH1, WDR81, WIZ, WNK1, WNK4, WRNIP1, XAF1, XRN2, YWHAB, YWHAG, YY1, YY2, ZC3H11A, ZC3H11B, ZC3H12C, ZC3H13, ZC3H14, ZCCHC17, ZCCHC2, ZFC3H1, ZFHX3, ZFP36L1, ZFP36L2,
ZFP42, ZFP91, ZFR, ZMYND8, ZNF185, ZNF318, ZNF337, ZNF503, ZNF518A, ZNF561, ZNF562, ZNF687, ZNF800, ZNF839, ZSWIM8

Kinase: AURA (aurora kinase A)
